TRIP13 (Homo sapiens): relations recorded in MSigDB transcription factor motif sets

TRIP13 has its expression controlled by GABPA; GABPB2; IRF1; SPI1.